developmental and epileptic encephalopathy 55
Rattus norvegicus, Rat Genome Database disease ontology annotations

A developmental and epileptic encephalopathy characterized by onset in the first weeks or months of life of refractory seizures, profoundly impaired intellectual development, absent speech, spastic quadriplegia, and dyskinetic movements that has material basis in homozygous or compound heterozygous mutation in the PIGP gene on chromosome 21q22.

Identifier: DOID:0080283
Synonyms: DEE55; early infantile epileptic encephalopathy 55; EIEE55; glycosylphosphatidylinositol biosynthesis defect 14; GPIBD14; PIGP-related condition
Parent terms: is a early infantile epileptic encephalopathy; is a autosomal recessive disease; is a developmental and epileptic encephalopathy; is a Glycosylphosphatidylinositol Deficiency
Evidence codes: ISO sequence orthology

Genes annotated directly (1):
- Pigp (phosphatidylinositol glycan anchor biosynthesis, class P): ISO from OMIM; ISO from ClinVar PMID:25741868
